vitamin D metabolic process
Rattus norvegicus, Gene Ontology annotations

The chemical reactions and pathways involving vitamin D, any of a group of related, fat-soluble compounds that are derived from delta-5,7 steroids and play a central role in calcium metabolism. Specific forms of vitamin D include calciferol (ergocalciferol; vitamin D2) and cholecalciferol (calciol; vitamin D3).

Identifier: GO:0042359
Synonyms: vitamin D metabolism
Parent terms: is a steroid metabolic process
Child terms with annotated genes: vitamin D biosynthetic process (5); vitamin D catabolic process (4); vitamin D3 metabolic process (6)
Aspect: biological process
Evidence codes: IBA biological aspect of ancestor; IDA direct assay; IEA electronic annotation; IEP expression pattern; ISO sequence orthology; TAS traceable author statement

Genes annotated directly (8):
- Cyp1a1 (cytochrome P450, family 1, subfamily a, polypeptide 1): involved in, IEA; ISO
- Cyp2r1 (cytochrome P450, family 2, subfamily r, polypeptide 1): acts upstream of or within, ISO
- Gc (vitamin D binding protein): acts upstream of or within, ISO | involved in, IBA
- Cyp3a2 (cytochrome P450, family 3, subfamily a, polypeptide 2): involved in, ISO
- Cyp27b1 (cytochrome P450, family 27, subfamily b, polypeptide 1): involved in, TAS PMID:11316734; IDA PMID:9371776
- Fgf23 (fibroblast growth factor 23): involved in, IEP PMID:15531762
- Cyp24a1 (cytochrome P450, family 24, subfamily a, polypeptide 1): acts upstream of or within, ISO | involved in, TAS PMID:12372434; IDA PMID:1991512
- Calb1 (calbindin 1): involved in, TAS PMID:2792772

Further genes annotated to more specific terms (7):
- Fgfr4 (fibroblast growth factor receptor 4)
- Ugt1a5 (UDP glucuronosyltransferase family 1 member A5)
- Ugt1a3 (UDP glycosyltransferase 1 family, polypeptide A3)
- Ugt1a2 (UDP glucuronosyltransferase 1 family, polypeptide A2)
- Fgfr1 (Fibroblast growth factor receptor 1)
- Cyp27a1 (cytochrome P450, family 27, subfamily a, polypeptide 1)
- Enpp1 (ectonucleotide pyrophosphatase/phosphodiesterase 1)
